# MAP kinase activity

Organism: Xenopus tropicalis
Source: Gene Ontology annotations
Aspect: molecular function
Evidence codes: IEA electronic annotation; ISS sequence or structural similarity

Catalysis of the reaction: protein + ATP = protein phosphate + ADP. This reaction is the phosphorylation of proteins. Mitogen-activated protein kinase; a family of protein kinases that perform a crucial step in relaying signals from the plasma membrane to the nucleus. They are activated by a wide range of proliferation- or differentiation-inducing signals; activation is strong with agonists such as polypeptide growth factors and tumor-promoting phorbol esters, but weak (in most cell backgrounds) by stress stimuli.

Genes annotated directly (1):
- mapk14 (mitogen-activated protein kinase 14): enables, IEA; ISS

Genes annotated directly: enables, IEA (14):
- cdkl4 (cyclin dependent kinase like 4)
- mapk1 (mitogen-activated protein kinase 1)
- mapk10 (mitogen-activated protein kinase 10)
- mapk11 (mitogen-activated protein kinase 11)
- mapk12 (mitogen-activated protein kinase 12)
- mapk12 (provisional) (mitogen-activated protein kinase 12 (provisional))
- mapk13 (mitogen-activated protein kinase 13)
- mapk15 (mitogen-activated protein kinase 15)
- mapk4 (mitogen-activated protein kinase 4)
- mapk6 (mitogen-activated protein kinase 6)
- mapk7 (mitogen-activated protein kinase 7)
- mapk8 (mitogen-activated protein kinase 8)
- nlk (nemo-like kinase)
- nlk.2 (nemo-like kinase, gene 2)

Identifier: GO:0004707
Synonyms: ERK1; mitogen activated kinase activity
Parent terms: is a protein serine/threonine kinase activity
Child terms with annotated genes: JUN kinase activity (2)
